GO term: fructose 1,6-bisphosphate metabolic process
Species: Arabidopsis thaliana
Database: Gene Ontology annotations
Description: The chemical reactions and pathways involving fructose 1,6-bisphosphate, also known as FBP. The D enantiomer is a metabolic intermediate in glycolysis and gluconeogenesis.
Identifier: GO:0030388
Synonyms: fructose 1,6-bisphosphate metabolism
Parent terms: is a organophosphate metabolic process; is a carbohydrate derivative metabolic process
Aspect: biological process
Evidence codes: IBA biological aspect of ancestor; IDA direct assay; IEA electronic annotation; IMP mutant phenotype

Genes annotated directly (2):
- FBP (Inositol monophosphatase family protein): acts upstream of or within, IDA PMID:21253566 | involved in, IEA
- HCEF1 (high cyclic electron flow 1): acts upstream of or within, IMP PMID:15448173 | involved in, IEA

Genes annotated directly: involved in, IBA (8):
PDE345, FBA8, FBA7, FBA5, FBA4, FBA1, FBA2, FBA6
